Solute carrier family 15 member 3 (SLC15A3)
Therapeutic Target Database, literature-reported target

Gene: SLC15A3
Synonyms: Peptide/histidine transporter 2; Peptide transporter 3; PTR3; PHT2; Osteoclast transporter; OCTP
Function: Proton oligopeptide cotransporter. Transports free histidine and certain di- and tripeptides (By similarity).

Drugs by highest clinical status
Investigative: [3H]histidine (modulator); [14C]histidine (modulator)
